Melanocytic nevus of skin
Homo sapiens, DisGeNET, all sources

UMLS: C3665593
Class: Neoplastic Process

Score 0.1 to 0.3 (2):
BRAF, CDKN2A

Score below 0.1, mostly text-mined (101):
BCL2, NRAS, TP53, H3P10, CCND1, EIF4E, MAP2, TRPM1, MYC, SLC2A1, SOCS1, KDM5B, PLIN2, AQP1, AQP3, STS, TSPO, CD44, CDH1, CDKN1A, CDKN2B, CKS1B, CREBBP, VCAN, CYP24A1,
DUSP3, EDN1, EIF2S1, EZH2, GH1, GNAQ, HDAC1, HIF1A, HLA-E, HOXA1, HRAS, HSPA8, HSP90AA1, ICAM1, LGALS9, MAOA, MC1R, MCAM, MITF, MKI67, MMP1, MMP9, MSH2, MTAP, MT-CO2,
NME1, PRKCB, PTEN, PTGS2, RAF1, OPN1LW, RIT1, RREB1, SHOX, STK11, TERT, TP73, TYR, MIA, BAP1, NOP14, MCM3AP, ABCG2, GAB2, RBX1, PPP1R13L, METAP2, UBE2C, RASSF1, PHLDA1,
ZHX2, DICER1, AMACR, CADM1, PYCARD, XAF1, PAG1, SLC12A9, CTNNBIP1, PCBP4, SLURP1, MIB1, ARHGAP24, ESPN, CKS1BP7, KHDC3L, DPH3, MIRLET7C, MIR143, MIR200C, MIR210, MIR211, MIR34A, UCA1, MTCO2P12,
LOC110806263
